Organism: Mus musculus
Source: miEAA, GO Annotations indirect mature

microRNAs (10):
- mmu-miR-343
- mmu-miR-7b-5p
- mmu-miR-324-3p
- mmu-miR-223-3p
- mmu-miR-340-5p
- mmu-miR-204-5p
- mmu-miR-3473c
- mmu-miR-124-5p
- mmu-miR-181a-5p
- mmu-miR-149-5p

microRNA set: brain-derived neurotrophic factor receptor activity (GO:0060175)
